Organism: Homo sapiens
Source: Harmonizome dataset CCLE Cell Line Gene CNV Profiles
Set type: cell line
Association: gene-cell line associations by copy number variation of gene across cell lines
Measurement: copy number variation by microarray

High copy number (690):
RHD, CHD9, NRXN1, PELO, ITGA1, MOCS2, LOC257396, ITGA2, RNASE2CP, RNASE3, LINC00160, CLIC6, LINC01548, EPCIP, OLIG1, OLIG2, PAXBP1-AS1, CFAP298, LINC00317, LINC01426, EPCIP-AS1, LINC00310, TMPRSS15, SYNJ1, SMIM11,
KCNE2, RCAN1, DONSON, IL10RB-DT, IFNAR2, IFNAR1, IFNGR2, CRYZL1, SLC5A3, MIR155, LINC00515, LINC00158, MIR155HG, KRTAP19-2, KRTAP19-3, KRTAP19-1, KRTAP19-4, KRTAP19-5, KRTAP13-3, KRTAP15-1, KRTAP13-4, JAM2, GABPA, ATP5PF, KRTAP13-1,
KRTAP23-1, KRTAP27-1, MIR4327, KRTAP13-2, KRTAP26-1, LINC00307, CLDN8, KRTAP24-1, KRTAP25-1, GRIK1-AS1, ATP5PO, LINC00649, KRTAP19-8, TCP10L, LOC339622, PAXBP1, CLDN17, LINC00308, MIR99A, MIRLET7C, MRPS6, RUNX1-IT1, CHODL, KRTAP21-3, KRTAP11-1,
KRTAP21-1, KRTAP22-2, KRTAP20-1, KRTAP20-4, KRTAP22-1, KRTAP6-3, KRTAP21-2, KRTAP6-1, KRTAP6-2, KRTAP20-3, KRTAP19-7, KRTAP20-2, KRTAP19-6, KRTAP8-1, KRTAP7-1, ADAMTS1, SON, GART, LINC00113, ADAMTS5, MIR4759, TMEM50B, LINC00161, LINC00314, DNAJC28,
KCNE1, LINC00159, SOD1, SCAF4, APP, MIS18A, MRAP, EVA1C, URB1, SNORA80A, URB1-DT, ITSN1, MRPL39, LINC03147, C21orf91-OT1, C21orf91, MIR802, RUNX1, CFAP410, DNMT3L, PFKL, AIRE, ICOSLG, LINC00320, PRMT2,
HEMK2, LINC00189, BACH1, MAP3K7CL, CCT8, USP16, LTN1, RWDD2B, WDR4, DIP2A-IT1, TIAM1, TSPEAR-AS2, KRTAP10-1, KRTAP10-3, KRTAP10-2, KRTAP10-5, KRTAP10-4, KRTAP10-7, YBEY, C21orf58, PCNT, MIR125B2, RBL2, PICSAR, LINC00163,
SSR4P1, UBE2G2, SUMO3, PTTG1IP, KRTAP12-2, KRTAP12-1, KRTAP10-8, KRTAP10-11, KRTAP12-3, KRTAP12-4, KRTAP10-9, KRTAP10-12, CBR1, SETD4, PDE9A, CYYR1, IGSF9B, MIR4697, DSCAM-AS1, MIR4760, LINC00323, DSCAM-IT1, MIR3197, PLAC4, BACE2,
MX2, MX1, RIPK4, FAM3B, LINC00111, LINC00479, LINC00112, PUS3, HYLS1, DDX25, STT3A, CHEK1, PATE2, ACRV1, PATE4, PATE1, PATE3, EI24, FEZ1, CDON, GRIK1-AS2, GRIK1, LINC01549, D21S2088E, NDUFV3,
CBS, U2AF1, PKNOX1, RRP1, CSTB, LOC284837, PDXK, LRRC3-DT, LRRC3, TRPM2, PCP4, CBR3, KRTAP10-6, MCM3AP-AS1, LSS, MCM3AP, CRYAA, VSIG2, ESAM, MSANTD2, NRGN, KIRREL3-AS2, LINC01547, SLX9, ITGB2,
ITGB2-AS1, PRKN, FTCD, SPATC1L, VPS26C, DSCR9, CXADR, CHAF1B, BTG3, PIGP, RIPPLY3, MORC3, TFF3, ZNF295-AS1, ZBTB21, GATD3, PWP2, ABCG1, TFF2, PRDM15, IL10RB, RSPH1, TFF1, RPUSD4, GSEC,
SIRAL1, SRPRA, TIRAP, FOXRED1, DCPS, TMPRSS3, ROBO3, ROBO4, TMEM218, HEPN1, HEPACAM, CCDC15, UBASH3A, SNX19, UMODL1-AS1, SENCR, FLI1, KCNJ1, KCNJ5-AS1, KCNJ5, TP53AIP1, ARHGAP32, KRTAP10-10, SPATA19, SIM2,
CLDN14, RRP1B, IGSF5, B3GAT1, B3GAT1-DT, ANKRD20A11P, CBR3-AS1, LOC100129027, SLC37A1, DOP1B, MIR3167, KIRREL3-AS3, ADARB1, LOC100128239, ACAD8, THYN1, JAM3, NCAPD3, COL6A1, TRAPPC10, AGPAT3, DYRK1A, POFUT2, LOC642852, MIR99AHG,
S100B, NFRKB, TMEM45B, LIPI, PKNOX2, APLP2, ADAMTS15, ST14, B3GALT5, BARX2, DSCAM, ST3GAL4, LINC00319, PRDM10-DT, LINC00313, NCAM2, HLCS, ADAMTS8, ZBTB44, COL18A1-AS2, COL18A1-AS1, HSPA13, VPS26B, C2CD2, PCBP3,
SAMSN1, SAMSN1-AS1, LOC388813, KCNJ6, NRIP1, ABCC13, COL6A2, NDUFS4, FST, SLC37A2, SH3BGR, LCA5L, PRDM10, DIP2A, GET1, LINC00114, ETS2, KCNJ15, SLC2A3, SLC2A14, DSCR10, GLB1L3, ZDHHC11, PCDH9-AS3, RBM11,
PCDH9-AS2, PSMG1, BRWD1-AS1, HMGN1, KIRREL3, B3GALT5-AS1, TTC3, DSCR4, LOC100133286, DSCR8, LINC00550, OR4F5, ATXN8OS, POTED, BRWD1, LINC00348, TSPEAR, LOC100506422, UGT2B11, PCDH17, DIAPH3-AS2, DIAPH3-AS1, DIAPH3, TDRD3, MIR3169,
FAM47C, XK, DYNLT3, CYBB, HUNK, LINC01281, FAM47A, PCDH20, DUSP21, ANKRD30BP2, KLHL1, TMEM47, MAGEB16, TUSC1, OTC, DIPK2B, SRPX, MIR3665, FAM47B, ACOD1, BTF3P11, CFAP47, HHAT, SCEL, CAAP1,
ETS1, LINC00446, LINC00331, RPGR, SLITRK1, GPR34, GPR82, MTMR3, SLAIN1, NDP, MAOB, FUNDC1, FAM138A, H2AP, KRABD4, CLN5, FBXL3, MIR3156-3, KCTD12, EDNRB, POU4F1, MYCBP2-AS1, MID1IP1, MYCBP2, UCHL3,
OBI1, LINC00381, LINC00347, NDFIP2-AS1, LANCL3, CTAGE11P, RBM26-AS1, MZT1, PPP1R2C, MAOA, NYX, GLB1L2, LOC100132831, SIK1, LMO7DN, RBM26, BORA, DIS3, TPTE2P3, DACH1, LINC00333, OPCML, NDFIP2, CASK, USP9X,
DDX3X, BCOR, CXorf38, ATP6AP2, MPC1L, MED14, CHST7, MAGED1, ZNF674-AS1, NUDT11, EFHC2, UMODL1, LMO7, PORCN, SYP, OTUD5, PRICKLE3, PRAF2, PLP2, TFE3, KCND1, SLC38A5, WDR45, CCDC120, GRIPAP1,
GPKOW, FTSJ1, UXT-AS1, CXXC1P1, UXT, CCDC70, MIR4703, LINC00558, WWOX, SUGT1, CNMD, TMEM272, MIR1297, OLFM4, DHRS12, WDFY2, PRRG1, TBC1D4, KDM6A, BMP15, NUDT10, XAGE5, SLC9A7, GSPT2, ZNF674,
RP2, LINC01545, KLF12, SPRY2, OBI1-AS1, PIBF1, RNU6-64P, WDR13, SUV39H1, GAGE12E, GLOD5, TBC1D25, GAGE1, GAGE12H, GAGE12C, RBM3, GAGE12B, GAGE12D, GAGE12G, EBP, GAGE6, WAS, GAGE2E, DGKK, GAGE2B,
GAGE8, MAGIX, GAGE5, PQBP1, ERAS, GAGE7, PAGE1, GAGE2A, PIM2, PPP1R3F, FOXP3, GAGE4, GAGE2C, GAGE2D, SLC35A2, PCSK1N, GAGE12F, TIMM17B, GAGE13, GAGE12I, GAGE12J, ELK1, CFP, CAB39L, DLEU7,
DLEU7-AS1, RNASEH2B-AS1, MLNR, SETDB2, CDADC1, MIR759, COMMD6, PCDH8, ST13P4, MIR5007, NR0B1, SPANXN5, ZNF41, TIMP1, MIR4769, ARAF, LINC01242, SPRYD7, HNRNPA1L2, OR7E156P, EBPL, KPNA3, PHF11, RCBTB1, ZNF182,
CCDC22, AKAP4, GATA1, HDAC6, CCNB3, SSX5, FAM124A, SERPINE3, MIR5693, VPS36, CKAP2, CTAGE10P, MIR3613, MAGEB4, MAGEB2, MAGEB3, MAGEB1, THSD1, CPLANE2, ARHGEF19, DLEU1, XAGE3, SYN1, JADE3, RGN,
ZNF157, SNORA11C, ARL11, KCNRG, TRIM13, PCDH9, UTP14C, ALG11, MIR548F5, SHROOM4, ZNF81, PAGE4, CACNA1F, MIR16-1, MIR15A, RNASEH2B, INTS6, ATP7B, RUNX3, SPATA21, PPP4R3C, TASL, GK, INE1, CDK16,
UBA1, USP11, SMC1A, RBM10, HSD17B10, RIBC1, NDUFB11, KDM5C, TSPYL2, GPR173, SLC19A1, MRPS31P5, ZNF630, USP27X, USP27X-DT, MIR532, MIR362, MIR660, MIR188, MIR500A, MIR500B, MIR502, MIR501, KLF5, HTR1D,
GUCY1B2, UQCRHL, CLIC4, VENTXP1, ID3, E2F2, TAB3, SZRD1, SSX8P, SSX7, MIR222, MIR221, IQSEC2, NECAP2, EPHA8, MIR4684, DLEU2, FBXO42, MIR4253, ALPL, EPHB2, RNU6-71P, C1QB, C1QC, C1QA,
NEK3, NEK5, WNT4, CTRC, SSX1, SSX3, ZBTB17, CLCN5, TMEM51-AS1, CASP9, CELA2B, CELA2A, TMPRSS2, TEX46, MIR3115

Low copy number (489):
LOC646762, ART5, ZNF654, C3orf38, HTR1F, CGGBP1, POU1F1, CHMP2B, MIR4795, B4GALNT3, NINJ2, GTF3C4, MYMK, TTF1, FAM163B, MED22, SNORD36C, SNORD36A, SNORD24, SURF6, SURF2, SURF1, RPL7A, SLC2A6, SNORD36B,
STKLD1, ADAMTS13, REXO4, SURF4, CACFD1, SNORD62A, PRRC2B, SNORD62B, OBP2B, GBGT1, UCK1, DBH, SARDH, PLPP7, MED27, PIK3R3, SMS, MIR5688, VGLL3, CADM2-AS2, BARHL1, DDX31, LOC100507346, POMT1, RALGDS,
CFAP77, FAM78A, CELP, SAMHD1, ASTN2-AS1, DNAJC25-GNG10, DNAJC25, CLVS1, ENAH, LOC100287792, TTI1, FOXP1, QRFP, AIF1L, SPACA9, ADAMTSL2, GTF3C5, SETX, NTNG2, EXOSC2, TLDC2, CACNA1H, TPSG1, VSTM2L, TUNAR,
PDHA1, ENOSF1, MIR23C, SCML1, BEND2, CNKSR2, EIF1AX, SCARNA9L, PHKA2, PHEX-AS1, CA5B, MAP7D2, RBBP7, CBLL2, YY2, SMPX, ZRSR2, KLHL34, INE2, RPS6KA3, TXLNG, RS1, CDKL5, PHKA2-AS1, MBTPS2,
EXOC4, STMND1, SNORA71A, SNORA71C, SNORA71E, SNORA71D, SNHG17, SNORA60, SNHG11, SNORA71B, KIAA1755, ADIG, SACK1D, MROH8, RALGAPB, DHX35, BPI, TGM2, RPRD1B, LINC00489, CEL, SEPTIN9, PRDM12, PTCH1, NUP214,
GFI1B, TSC1, AK8, RAPGEF1, LOC100272217, RAD51B, RPN2, TOX2, EYA2, CXorf58, MIR548AX, EIF2S3, S100G, SUPT20HL2, GRPR, KLHL15, AP1S2, PHEX, ZFX-AS1, SUPT20HL1, CA5BP1, SAT1, LOC729609, BMX, ZFX,
PRDX4, LOC339568, ASS1, PPP1R16B, SLC32A1, ACTR5, GHRH, MANBAL, NNAT, BLCAP, CTNNBL1, FIBCD1, ABO, MYBL2, L3MBTL1, GTSF1L, SCARNA23, ARX, LBP, SHBG, FXR2, SAT2, PLCG1, LPIN3, EMILIN3,
MAFB, APOO, DDX53, MIR4768, SCML2, VEGFD, CLTRN, ASB11, ACE2, RAI2, BCLAF3, SYAP1, PTCHD1, TRPC2, SRC, ARHGAP40, FUBP3, SASS6, SRSF6, IFT52, VCX2, TOP1, ZHX3, PPEF1, CTPS2,
REPS2, PIGA, NHS, RBL1, ABL1, ATP1B2, PSG2, ASB13, POLA1, TMEM14EP, DUBR, PDK3, NINJ1, FAM120AOS, ANKRD19P, BICD2, SNORA84, MIR3651, LOC100128361, LINC00475, NOL8, FGD3, OGN, ACOT9, ASB9,
FOCAD, ASAP2, FAM120A2P, OMD, LOC100128076, IPPK, ASPN, SUSD3, SGK2, GALNT11, ST6GAL1, SH3KBP1, LAMC3, ISCA1, TUT7, FAM120A, WNK2, PHF2, ZNF484, TP53, MAP3K15, ADGRG2, LOC100506834, GAS1, GADD45G,
NAA35, MIR4289, LOC286238, S1PR3, LOC100272216, NFIL3, MIR4670, SPTLC1, LOC100129316, GTF2H2C, GTF2H2C_2, FBP2, FBP1, HNRNPK, MIR7-1, QNG1, SLC28A3, MIR4290, LOC494127, LINC02872, CKS2, MIR3153, SPATA31C2, CDK20, MBNL1,
GOLM1, PTPDC1, MIR4291, BARX1, NUTM2F, LINC02603, SLC71A2, KDM5A, MIRLET7F1, MIRLET7D, MIRLET7A1, ASTN2, LINC01501, ROR2, MIR3910-1, MIR3910-2, AUH, ECM2, DUSP8, KRTAP5-4, KRTAP5-AS1, KRTAP5-2, KRTAP5-1, CTSLP8, LOC392364,
SPATA31E1, RMI1, GKAP1, UGT2B15, LOC286370, GUSBP3, CIMAP1B, SECISBP2, SPATA31D4, SPATA31D5P, KMT2C, OR7E12P, ZNF195, MRGPRG-AS1, MRGPRG, MRGPRE, LOC389765, ZNF169, CCDC77, LOC100132077, NXNL2, IDNK, UBQLN1, SLC6A13, KRTAP5-5,
TRPM5, CD81, TSSC4, TSPAN32, ASCL2, C11orf21, KCNQ1DN, IFITM10, CTSD, MIR4686, TH, INS, KRTAP5-3, TLE1, CTSL, KIF27, CTSL3P, LOC440173, SPATA31D1, SPATA31D3, CENPP, UNQ6494, TSSC2, PCCB, FAM99B,
KRTAP5-6, DIRAS2, SHROOM2, MIR483, IGF2, IGF2-AS, INS-IGF2, TNNT3, MIR4298, NAP1L4, SNORA54, PHLDA2, CARS1, CDKN1C, SLC67A1-AS, SLC67A1, SYT8, TNNI2, LSP1, PPP2R2B, SHC3, TOLLIP-DT, MUC2, TOLLIP, SEMA4D,
MUC6, C9orf153, SPIN1, RASEF, FAM99A, SERPINB1, NTRK2, KCNQ1OT1, MUC5B, AGTPBP1, PKP3, SIGIRR, WRNIP1, MARCHF4, PIDD1, SNORA52, POLR2L, SLC25A22, TSPAN4, CEND1, RPLP2, LOC171391, CHID1, GATD1, BRSK2,
LINC01600, MRPL23, EPS8L2, AP2A2, CHD6, CADM2, HRAS, LMNTD2, RASSF7, LRRC56, FOXC1, IARS1, NLRP6, CRACR2B, PNPLA2, CD151, PGGHG, IFITM5, GOLGA8B, RNH1, CARD19, MIR210, MIR210HG, LOC143666, SCT,
IRF7, CDHR5, PTDSS2, TMEM80, LOC574538, IFITM2, IFITM1, IFITM3, MIR548AJ2, DRD4, PHRF1, IRF4, PSMD13, HUS1B, SLCO1C1, ANO9, FOXQ1, FOXF2, DEAF1, HMGB1, TALDO1, MRPL23-AS1, H19, MIR675, IFNA7,
IFNA10, PIR, BET1L, RIC8A, SIRT3, LINC00971, FAM234B, LINC00426, B4GALNT4, CIMAP1A, PIR-FIGF, RERGL, ERP27, MIR3974, CAPZA3, PLCZ1, GSG1, SLCO1B3, RHOG, PGAP2, SKP1P2, SMCO3, WBP11, H2AJ, H4C16,
DERA, PRKCA, OR52K1, TRIM21, OR51D1, TRIM68, OR51E2, OR52I2, OR52I1, ARHGDIB, ART4, EXOC2, TLE4, GBE1

Gene set: CMK
